increased susceptibility to ischemic brain injury
Mus musculus (genes given as human orthologs), Harmonizome dataset MPO Gene-Phenotype Associations

increased frequency or more severe response, such as necrotic tissue size, to lack of adequate blood flow, due to trauma or disease, to support the normal functioning of all or part of the brain tissue, compared to controls (Mammalian Phenotype Ontology, MP_0003076)

Link: http://www.informatics.jax.org/searches/Phat.cgi?id=MP:0003076
Set type: phenotype
Association: gene-phenotype associations from phenotyping studies of knockout mice
Measurement: association by various assays depending on phenotype

Genes (28):
CACNA1A CAMK2A CAV1 CD1D CNR1 CNTF CST3 DCR ENTPD1 F2RL1 FAIM2 GPX1 GSN HSPA1B HYOU1 IL10 ITPRIP KCNK2 NDRG4 NEIL3 NFE2L2 NOTCH3 PSPN PTGER2 SLC8A3
STIP1 TMBIM6 UNG
